Organism: Homo sapiens
Source: miEAA, miRTarBase mature

microRNAs (26):
hsa-miR-1224-3p, hsa-miR-1260a, hsa-miR-1260b, hsa-miR-150-5p, hsa-miR-2116-3p, hsa-miR-4453, hsa-miR-4538, hsa-miR-4713-5p, hsa-miR-488-3p, hsa-miR-548ac, hsa-miR-548ae-3p, hsa-miR-548ah-3p, hsa-miR-548aj-3p, hsa-miR-548am-3p, hsa-miR-548aq-3p, hsa-miR-548bb-3p, hsa-miR-548d-3p, hsa-miR-548h-3p, hsa-miR-548j-3p, hsa-miR-548x-3p, hsa-miR-548z, hsa-miR-5571-5p, hsa-miR-5579-3p, hsa-miR-561-3p, hsa-miR-629-3p,
hsa-miR-6867-3p

microRNA set: RABIF
